PI3Kα-IN-9
Homo sapiens, Probes & Drugs

Targets (4):
- PIK3CA (phosphatidylinositol-4,5-bisphosphate 3-kinase catalytic subunit alpha): inhibitor; biochemical pActivity 8.36
- PIK3CD (phosphatidylinositol-4,5-bisphosphate 3-kinase catalytic subunit delta): inhibitor; biochemical pActivity 6.82
- PIK3CB (phosphatidylinositol-4,5-bisphosphate 3-kinase catalytic subunit beta): inhibitor; biochemical pActivity 6.84
- PIK3CG (phosphatidylinositol-4,5-bisphosphate 3-kinase catalytic subunit gamma): inhibitor; biochemical pActivity 6.89
